early phagosome membrane
Gallus gallus, Gene Ontology annotations

The lipid bilayer surrounding an early phagosome.

Identifier: GO:0036186
Synonyms: early phagocytic vesicle membrane
Parent terms: is a phagocytic vesicle membrane; part of early phagosome
Aspect: cellular component
Evidence codes: IEA electronic annotation

Genes annotated directly (2):
- APPL2 (adaptor protein, phosphotyrosine interacting with PH domain and leucine zipper 2): located in, IEA
- RAB31 (RAB31, member RAS oncogene family): located in, IEA
